# positive regulation of phosphatidylinositol 3-kinase/protein kinase B signal transduction

Organism: Canis lupus familiaris
Source: Gene Ontology annotations
Aspect: biological process
Evidence codes: IBA biological aspect of ancestor; IEA electronic annotation; ISS sequence or structural similarity

Any process that activates or increases the frequency, rate or extent of phosphatidylinositol 3-kinase/protein kinase B signal transduction.

Genes annotated directly (2):
- HCST (hematopoietic cell signal transducer): involved in, IEA; IBA
- MYOC (myocilin): involved in, ISS; IEA

Genes annotated directly: involved in, IEA (72):
- ADRA2A (adrenoceptor alpha 2A)
- ADRA2B (adrenoceptor alpha 2B)
- ADTRP (androgen dependent TFPI regulating protein)
- AGT (angiotensinogen)
- AMBRA1 (autophagy and beclin 1 regulator 1)
- ANGPT1 (angiopoietin 1)
- ARRB2 (arrestin beta 2)
- AXL (AXL receptor tyrosine kinase)
- CALCR (calcitonin receptor)
- CBL (Cbl proto-oncogene)
- CCDC88A (coiled-coil domain containing 88A)
- CCL19 (C-C motif chemokine ligand 19)
- CCL21 (C-C motif chemokine ligand 21)
- CCR7 (C-C motif chemokine receptor 7)
- CD19 (CD19 molecule)
- CSF1R (colony stimulating factor 1 receptor)
- CSF3 (colony stimulating factor 3)
- DAG1 (dystroglycan 1)
- EGF (epidermal growth factor)
- EGFR (epidermal growth factor receptor)
- ENG (endoglin)
- EPHA8 (EPH receptor A8)
- ERFE (erythroferrone)
- EXTL3 (exostosin like glycosyltransferase 3)
- F2R (coagulation factor II thrombin receptor)
- F2RL1 (F2R like trypsin receptor 1)
- FERMT2 (FERM domain containing kindlin 2)
- FGR (FGR proto-oncogene, Src family tyrosine kinase)
- FLT1 (fms related receptor tyrosine kinase 1)
- FN1 (fibronectin 1)
- GATA3 (GATA binding protein 3)
- GDF15 (growth differentiation factor 15)
- GFRAL (GDNF family receptor alpha like)
- GPER1 (G protein-coupled estrogen receptor 1)
- HBEGF (heparin binding EGF like growth factor)
- HCLS1 (hematopoietic cell-specific Lyn substrate 1)
- HGF (hepatocyte growth factor)
- HPSE (heparanase)
- IL1B (interleukin 1 beta)
- IL26 (interleukin 26)
- INS (insulin)
- INSR (insulin receptor)
- IRS2 (insulin receptor substrate 2)
- ITGB1BP1 (integrin subunit beta 1 binding protein 1)
- JAK2 (Janus kinase 2)
- LAMA1 (laminin subunit alpha 1)
- MAZ (MYC associated zinc finger protein)
- MFHAS1 (multifunctional ROCO family signaling regulator 1)
- MST1R (macrophage stimulating 1 receptor)
- NEDD4 (NEDD4 E3 ubiquitin protein ligase)
- NGF (nerve growth factor)
- NKX3-1 (NK3 homeobox 1)
- NTF3 (neurotrophin 3)
- NTRK2 (neurotrophic receptor tyrosine kinase 2)
- OSM (oncostatin M)
- PDPK1 (3-phosphoinositide dependent protein kinase 1)
- PECAM1 (platelet and endothelial cell adhesion molecule 1)
- PIK3AP1 (phosphoinositide-3-kinase adaptor protein 1)
- PIK3CG (phosphatidylinositol-4,5-bisphosphate 3-kinase catalytic subunit gamma)
- PINK1 (PTEN induced kinase 1)
- PLXNB1 (plexin B1)
- PTPRJ (protein tyrosine phosphatase receptor type J)
- RICTOR (RPTOR independent companion of MTOR complex 2)
- RTN4 (reticulon 4)
- SEMA3E (semaphorin 3E)
- SLC9D1 (solute carrier family 9 member D1)
- TEK (TEK receptor tyrosine kinase)
- TGFB1 (transforming growth factor beta 1)
- TGFB2 (transforming growth factor beta 2)
- THBS1 (thrombospondin 1)
- UNC5B (unc-5 netrin receptor B)
- WNT16 (Wnt family member 16)

Genes annotated directly: involved in, IBA; IEA (11):
IGF1, NTRK3, PDGFC, DDR2, GAS6, RYK, PDGFA, DDR1, NTRK1, PDGFD, IGF1R

Genes annotated directly: involved in, IBA (4):
- IGF2 (insulin like growth factor 2)
- PIK3R5 (phosphoinositide-3-kinase regulatory subunit 5)
- VAV1 (vav guanine nucleotide exchange factor 1)
- VAV2 (vav guanine nucleotide exchange factor 2)

Genes annotated directly: involved in, IEA; ISS (4):
PDGFRB, LEP, THPO, PDGFB

Identifier: GO:0051897
Synonyms: positive regulation of phosphatidylinositol 3-kinase signaling/protein kinase B signal transduction; positive regulation of PI3K-PKB/Akt pathway; positive regulation of PI3K/Akt signal transduction; positive regulation of PI3K/PKB signal transduction
Parent terms: is a regulation of phosphatidylinositol 3-kinase/protein kinase B signal transduction; is a positive regulation of intracellular signal transduction
Regulates: positively regulates phosphatidylinositol 3-kinase/protein kinase B signal transduction
